retrograde axonal protein transport
Rattus norvegicus, Gene Ontology annotations

The directed movement of proteins along microtubules from the cell periphery toward the cell body in nerve cell axons.

Identifier: GO:0099642
Parent terms: is a retrograde axonal transport; is a axo-dendritic protein transport
Aspect: biological process
Evidence codes: IMP mutant phenotype; ISO sequence orthology

Genes annotated directly (3):
- Cttn (cortactin): involved in, IMP PMID:26261183
- Map1a (microtubule-associated protein 1A): involved in, ISO
- Dlg2 (discs large MAGUK scaffold protein 2): involved in, ISO
